Set: NCI-H23
Species: Homo sapiens
Database: Enrichr library DepMap CRISPR GeneDependency CellLines 2023
Set type: genes whose CRISPR knockout reduces the fitness of a cancer cell line
Resource: https://depmap.org/

Genes (796):
EFNA3, LDB1, TSACC, RMND5A, GPX8, COX7A2, DNAJB1, MT2A, GSTP1, PLEKHM1, RAB25, RPL6, RHOT1, RASGRP2, ANXA8L1, RGS6, PCNP, TPM2, COA3, NGRN, POLD4, ADAM20, ATP5ME, MRPL9, TMEM242,
H3C1, GLRX5, GLI1, HNRNPH3, NDUFS3, PDZK1, KRTAP21-1, GPR137, SSBP3, NISCH, SLC39A9, SLC8A3, NDUFB1, NDUFAF6, DRAP1, OR5A1, RNF40, ATP23, H3C7, LENG8, WDR54, MRPS7, GFM1, DDX28, POGZ,
DSCC1, BGLAP, POLG, CNOT7, LLPH, RPL7L1, CPOX, CARM1, DDN, MRPL44, TSEN34, CERS2, TBC1D10C, RDH11, SMPD4, RPL35A, POM121, REXO2, ABHD17A, ZNF593, UBE2Z, MRPS35, ISYNA1, ESR2, XYLT2,
MRPL2, LSM12, KLF16, YPEL3, SCNM1, UQCRQ, DPPA5, PPP6R3, ZFP36L1, ZMYM2, TADA2A, UBR5, TMEM127, DCAF5, HAP1, PDCD5, PPM1B, MRPL18, NUDT17, MYG1, FZR1, RNF168, HEATR6, PIGH, TCF7,
LGALS9B, OR7C2, H3C4, AGAP2, AARSD1, NFKBIE, ATP5PF, ACTR1B, AKAP5, SRRM2, UBE3D, SLFNL1, LTN1, SYNE2, SCRT1, EEFSEC, G6PD, SERINC4, GP1BB, RCOR2, B4GALT3, KMT2D, KATNB1, QRSL1, BBLN,
MRE11, ENO1, BAP1, C12orf56, PABIR1, CHTF8, TNFRSF12A, PRDX1, CSKMT, HNRNPR, LCE2C, TLCD1, RMND1, CD151, UQCRB, LYSMD1, POLQ, MRPS18B, RRN3, CDC25A, MTG1, ELMOD3, SPCS1, NDUFAF4, RNASEH2A,
WDR70, ADAMTSL4, ADAT3, UBE2S, MTO1, GTF2A1L, OR4D9, DPH1, YJEFN3, H3-3B, ASPM, PALS1, TSPAN31, CHKA, NAXE, FAM222B, MTX1, RBIS, TRAF4, P2RY6, ANXA2R, MRPL16, ACSL3, PAQR4, DHRS13,
SELENBP1, KRAS, MINDY1, LRRC37A2, CCDC43, ORAI3, RPS2, DPM3, H2AC8, SMOC1, HAAO, RSAD1, CASC3, LYPLA1, TRAF2, KIAA2013, PMVK, CAND1, NDUFA6, RFWD3, LCE3C, SLC50A1, ZBTB12, PALB2, REV1,
GATAD2A, OXER1, WARS2, SELENOH, SLF2, RPRD2, MRPL47, KIF22, ALDOC, SNRPA, PEX11B, MROH6, FAAP24, INHBE, TOX4, TAF6L, TMEM82, PDCD6IP, LEO1, SSBP4, NUDT8, PTGES2, MBTPS2, LARP4, PPP6C,
TFB1M, RPL23A, SDHA, UBAP2L, ATP5PO, MRPL58, MRPS25, TRUB2, BLTP2, CIART, SEMA4C, H4C1, CTTN, EEF1A1, EMC1, UQCR11, MDM2, EMC6, TSSK4, HDGFL2, XRCC1, ATP5MC2, PRCC, ASH2L, H2BC18,
HSP90AB1, RDM1, ANP32E, CS, NAGLU, PDCL3, VTI1B, C9orf78, FBXO11, TAF1D, YPEL1, PCNX1, GPI, SHC1, WDR76, CGAS, GCN1, CLPX, NSUN4, SLC3A2, SDHAF2, CDCA3, XRCC2, TMSB10, TPM3,
TRA2A, AP3M2, PHIP, FAM89B, RFX5, GPHN, NDUFA8, ZBTB1, METTL23, CCS, MRPL17, DOLK, SCG5, MON1A, COX11, TSSK3, PPA2, CRTC2, SLC52A2, PEF1, MARCHF9, BRAT1, CCDC88B, PAQR6, TXNDC9,
SFTPB, AKAP12, PIGS, NACA2, THBS3, PREPL, PPOX, MRM3, SAP130, VPS45, KRTAP4-3, MUS81, SPAG5, ASB6, RDH5, LARS2, PROCA1, GRHPR, WDR89, NDUFS1, COX15, DNAJA1, BCDIN3D, TNNT2, PLEK2,
STARD7, DCAF15, RAD51B, HSPA2, MRPL54, DLST, COX6B1, ARHGEF2, RPL13A, ZNF687, POLR1G, C1QBP, DDIT3, CENPX, LTB4R, RIT1, GCAT, ANXA9, MLX, IFI35, ISCA1, CCDC137, TRMT6, ASB16, MRPL51,
NFYA, IMMT, MRM2, RUSC1, RCC1L, TBX10, PRDX2, RPIA, CCDC12, ZNF658, DAGLB, MPV17L2, ERAL1, ARHGEF5, GPAT2, SCAND1, BRCA2, TTC7A, PTGES3L, NUP58, TSSK6, MRGPRD, KCNK7, SNRPD3, HAPLN2,
PPP1R21, HJV, ICE2, HAX1, AHNAK, SDHB, HSF1, DDX39A, PCNX3, TNFRSF8, MEX3A, DYNC2LI1, PITPNM1, MBTD1, SDHAF1, TIMM8A, CHD8, NFATC2IP, TOMM70, IWS1, DBF4B, NAA35, SRSF5, DEPDC1, PRUNE1,
DNLZ, MCMBP, CDS2, RNF123, TACC3, SLAMF9, KMT5B, NDUFA10, ACAD9, YWHAZ, DARS2, DENND4B, FBXL6, HCFC1R1, DDX43, ASF1B, SMS, LRRC71, HNRNPF, MAFK, STIP1, OR5AU1, KCNG3, ECM1, SACK1E,
MRPL14, TMEM50B, SLC25A22, BAZ1B, HEXIM1, HNRNPUL2, ATF7, TEKT4, PPIH, MPHOSPH8, GPX2, TXN2, MRPS31, TROAP, SYT11, RPL15, KIFBP, CACYBP, RAB26, KCTD10, UBIAD1, AIFM1, PPP1R1A, RELA, EARS2,
COX5B, ZFP36L2, UQCC3, MRPS26, TKT, CFAP97D1, SPRR1B, RHOJ, LCE1F, HSD17B10, DPY19L2, SLC25A5, CACNB3, FADD, AQP10, RBM10, MRPS2, COQ3, PRKRIP1, UBE2Q1, JKAMP, FDX1, CYC1, REST, PDSS1,
SOWAHC, FAM168A, GTPBP8, NAPRT, TWNK, ESCO2, DHX30, ITGAV, ARHGAP11A, BCS1L, GART, SWI5, GADD45GIP1, XPO4, GBA1, SYNCRIP, NOA1, SH3GL1, NDUFB11, KDELR2, MRM1, TMEM184A, RPS10, FBLIM1, RPP25L,
CIAO2A, SEPSECS, RASA4, NDUFV1, TEFM, USF2, TTC24, RND1, SEPHS2, HSP90AA1, METTL25B, DLD, THEM5, H2BC3, SGPP1, ATP2C1, METTL15, SLC25A26, KRT8, RPL21, CDK2AP2, PEAR1, RSPH9, MRPL20, HSPA13,
ARID5A, SSR2, SSBP1, TUBB4B, NUP188, ADAM11, SOCS5, FAM171A2, MRPL24, SVBP, RNH1, ANKRD39, MRPS18C, NDUFA1, TWF1, ACTN1, NDUFB5, SFTA2, PRPS2, KCNK12, SCYL1, CLK2, MRPS9, METTL1, MDK,
TTC9C, MUC1, PRKCE, INTS14, NDUFC1, CUL2, DPCD, CLDN6, CHTF18, EHMT2, COX4I1, ELOF1, CHURC1, ZFYVE26, MLLT11, H3C11, NPM3, PBX2, TECR, RHOF, MAP1LC3B, COQ2, GGNBP2, MIOS, CDC42SE1,
S100A11, BTAF1, LSM14A, NDUFA3, IBA57, LYPD2, CNNM4, RDH12, LENG1, RPL36A, NDUFA13, MRPL1, DRG1, TXNRD1, XRCC4, THNSL2, AARS2, CA5A, MRPL12, WDR36, CCDC51, ATP5MC1, ZBTB25, KPNA2, MEF2D,
COIL, KRCC1, PARS2, USF1, INTS4, MRPL28, NAMPT, RAB15, CYB5R4, EML4, SUZ12, NDUFS2, VCL, PIAS3, BIRC6, ZBTB2, IDH3A, MSH2, ZC3H3, NDUFB8, ZBTB5, EPCAM, KHDC1, FANCM, TAF13,
MRPS27, PTCD1, UNC119, PTBP1, METTL17, SPNS1, PFAS, COASY, HMGN1, CYP27B1, LMBR1L, FCGR1A, NDUFB6, TMEM276, PITRM1, PLEKHD1, SREBF1, TRIM46, CTSK, MRPL3, PPP2R5E, TMEM229B, RARS2, KRTCAP2, PRKAG1,
SMG1, FASTKD5, RTN4IP1, PNISR, MICOS10, SETDB1, COA5, KHDC4, RAB34, SLC30A9, NUTM2A, PIGY, YIPF3, NDUFAF3, WDR73, ARMC5, CCDC6, IMPDH2, ZBTB39, BRD2, TUSC2, C17orf58, PYURF, ENTREP3, COX8A,
UBC, BRCA1, EBI3, ADSS2, C1orf56, CARNS1, NRDC, PRADC1, MRPS28, FAAP100, TGIF1, ZDHHC8, PRORP, TDP2, RPSA, MTA2, ORC3, AURKAIP1, NDUFA2, TIPE2, UBXN1, OR2S2, MIPEP, C2CD4D, SDF2,
VAT1, NUSAP1, OGA, PSPC1, KHDC3L, HNRNPA1, MRPL46, PNKP, H2BC14, KCNJ9, MRPL50, CEP55, CKAP2, FIS1, TSFM, ANKRD65, ENSA, B3GAT2, LUC7L2, BICDL2, LIAS, NME6, TIMMDC1, TIPARP, RBM5,
WAC, HIGD2A, F11R, GTPBP2, TFAP4, RAB7A, THOC6, MRPS6, RHPN1, PRRC2A, MRPL15, CTDNEP1, MCCD1, PHF12, SPINT1, GRSF1, EMC4, MTFMT, LMNA, MSH6, RPUSD4, CABP2, AKR7A3, GABPB2, NABP2,
SLC10A1, PIN4, MTHFD1, WDR26, PDE12, NME2, RABAC1, MRPS15, COA7, TMEM11, ANKRD23, MAF1, STAC3, COX16, H2AC21, GON4L, PIAS4, HMCES, MTRFR, SV2A, GGTLC1, CIP2A, OR10T2, GLI4, CHCHD3,
GOLGA8R, H2AC7, TMOD4, TRMT10C, FBXO42, EEF1AKMT3, USP21, CHTOP, NASP, UBE2D4, SUGP2, PTMS, NDUFB4, CORO6, EPOP, DDA1, NXT1, PLEC, MTRF1L, COX6C, COX18
